Organism: Gallus gallus
Source: miEAA, miRBase Cluster precursor

microRNAs (2):
gga-mir-7458-1, gga-mir-7458-2

microRNA set: chr2 56306827 56324930
